Organism: Danio rerio
Source: FishEnrichr library GO Biological Process 2018
Set type: genes annotated to a Gene Ontology biological process

Genes (53):
abhd12, actn2b, axin1, bbs5, bbs9, col15a1b, coro1a, ctbp2a, dharma, dixdc1a, dmbx1a, eftud2, fabp4a, foxc1a, foxc1b, foxi2, foxl1, fzd5, gart, gpatch3, hmx1, impdh1a, inpp5ka, inpp5kb, lama1,
lepa, mapk3, mbnl2, mkks, nr1h3, otud4, paics, pax6b, pcdh15b, pcsk7, pde6d, rax, rnf216, sharpin, six3a, six3b, six7, slc7a14a, smoc1, sox11a, sox11b, tatdn1, tlcd3ba, tmx3a, trnt1,
vps39, wdr55, wnt11

Set: egr1
